# MSpppa

Organism: Caenorhabditis elegans
Source: WormBase anatomy annotations

embryonic cell

Genes expressed here (4):
- med-1 (GATA-type domain-containing protein): WBPaper00004636
- hlh-2 (Helix-loop-helix protein hlh-2): WBPaper00002826
- egl-18 (Putative transcription factor egl-18): WBPaper00004833
- elt-6 (Transcription factor elt-6): WBPaper00004833

Genes expressed here: WBPaper00040986 (25):
mml-1 tbx-11 B0310.2 isw-1 moe-3 F16B12.6 cnd-1 T22C8.3 mep-1 lin-13 myrf-2 pbrm-1 pes-1 hmg-1.2 ceh-43 swsn-7 nfyb-1 lin-26 ceh-21 sup-37 dpl-1 egl-27 saeg-2 die-1 sma-9

Identifier: WBbt:0006479
Parent terms: is a embryonic cell
